microRNA set: RPS6KB2
Species: Homo sapiens
Database: miEAA, miRTarBase mature

microRNAs (4):
- hsa-miR-193a-3p
- hsa-miR-26b-5p
- hsa-miR-1296-5p
- hsa-miR-98-5p
